Organism: Caenorhabditis elegans
Source: WormBase anatomy annotations

Genes expressed here (7):
- cam-1 (Tyrosine-protein kinase receptor cam-1): WBPaper00003653
- egl-46 (Transcription factor egl-46): WBPaper00004624
- mab-5 (Homeobox protein mab-5): WBPaper00001492
- mig-2 (Ras-related C3 botulinum toxin substrate 1;Signal recognition particle protein): WBPaper00002878
- pig-1 (Maternal embryonic leucine zipper kinase): WBPaper00027680
- toe-2 (Target of ERK kinase mpk-1): WBPaper00045422
- unc-40 (Netrin receptor unc-40): WBPaper00002571

Structure: QL.aa
post-embryonic cell of pedigree QL.aa
Identifier: WBbt:0007275
Parent terms: is a apoptotic cell; is a post-embryonic cell
